Disease: Galloway-Mowat syndrome 7
Species: Homo sapiens
Database: GenCC gene-disease validity submissions
Identifier: MONDO:0032692

Genes (1):
- NUP107 (nucleoporin 107): limited (autosomal recessive, Ambry Genetics); strong (autosomal recessive, Labcorp Genetics (formerly Invitae)) PMID:242652 PMID:250664; strong (autosomal recessive, G2P) PMID:26411495 PMID:28280135; strong (autosomal recessive, PanelApp Australia) PMID:25558065 PMID:28117080
